# regulation of positive thymic T cell selection

Organism: Sus scrofa
Source: Gene Ontology annotations
Aspect: biological process
Evidence codes: IEA electronic annotation

Any process that modulates the frequency, rate or extent of positive thymic T cell selection.

Genes annotated directly (2):
- TOX (thymocyte selection associated high mobility group box): involved in, IEA
- FOXN1 (forkhead box N1): involved in, IEA

Identifier: GO:1902232
Synonyms: regulation of positive thymic T lymphocyte selection; regulation of positive thymic T-cell selection; regulation of positive thymic T-lymphocyte selection
Parent terms: is a regulation of T cell differentiation in thymus
Regulates: regulates positive thymic T cell selection
